# mitochondrial magnesium ion transmembrane transport (GO:0045016)

Organism: Mus musculus
Source: miEAA, GO Annotations indirect mature

microRNAs (11):
mmu-miR-329-3p, mmu-miR-1956, mmu-miR-1b-5p, mmu-miR-466p-3p, mmu-miR-466m-3p, mmu-miR-362-3p, mmu-miR-466b-3p, mmu-miR-466c-3p, mmu-miR-466o-3p, mmu-miR-3082-5p, mmu-miR-466i-3p
